InterPro Predicted Protein Domain Annotations
Organism: Homo sapiens
Source: Harmonizome
Protein domains predicted for gene products based on sequence similarity to known domain signatures

## Primosome PriB/single-strand DNA-binding
Genes: SSBP1

## SGT1
Genes: ECD

## Sodium-dependent phosphate transport protein
Genes: SLC34A1, SLC34A2, SLC34A3

## Interferon alpha/beta receptor 1
Genes: IFNAR1

## GPCR, family 2, corticotropin releasing factor receptor
Genes: CRHR2

## INO80 complex, subunit Ies2
Genes: INO80B

## Anthrax toxin receptor, extracellular
Genes: ANTXR1, ANTXR2, ANTXRL

## Fos-related antigen 2
Genes: FOSL2

## Glycoside hydrolase, family 13, N-terminal
Genes: GBE1

## TEP1, N-terminal
Genes: TEP1

## Lipoxygenase, C-terminal
Genes: ALOX12, ALOX12B, ALOX15, ALOX15B, ALOX5, ALOXE3

## 28S ribosomal protein S26
Genes: MRPS26

## Translation elongation factor, IF5A C-terminal
Genes: EIF5A, EIF5A2, EIF5AL1

## Checkpoint protein Rad17/Rad24
Genes: RAD17

## Replication factor C subunit 1
Genes: RFC1

## Chordin-like protein 2
Genes: CHRDL2

## Mirror-image polydactyly gene 1 protein
Genes: MIPOL1

## Intracellular chloride channel
Genes: CLIC1, CLIC2, CLIC3, CLIC4, CLIC5, CLIC6

## ATPase, F0 complex, subunit G, mitochondrial
Genes: ATP5MG, ATP5MGL

## NADPH-cytochrome P450 reductase
Genes: POR

## Aspartyl/glutamyl-tRNA amidotransferase subunit B-related
Genes: GATB

## Nerve growth factor, beta subunit, mammalian
Genes: NGF

## Protein-tyrosine phosphatase, non-receptor type-6, -11
Genes: PTPN11, PTPN6

## Translation elongation factor EF1B/ribosomal protein S6
Genes: EEF1B2, EEF1D, MRPS6

## Translation initiation factor IF2/IF5
Genes: EIF2S2, EIF5

## CD81 antigen, large extracellular loop domain
Genes: CD81, CD9, TSPAN2, TSPAN32

## Alanine racemase/group IV decarboxylase, C-terminal
Genes: AZIN1, AZIN2, ODC1

## Tumour necrosis factor receptor 1B
Genes: TNFRSF1B

## Carbamoyl-phosphate synthase, small subunit N-terminal domain
Genes: CAD, CPS1

## Calcyphosin-like protein
Genes: CAPSL

